Organism: Mus musculus
Source: DIANA-TarBase v9

Targets supported by HITS-CLIP (17):
- Plekhh2 (pleckstrin homology, MyTH4 and FERM domain containing H2)
- Sppl2a (signal peptide peptidase like 2A)
- Lrp1 (low density lipoprotein receptor-related protein 1)
- Gnaq (guanine nucleotide binding protein, alpha q polypeptide)
- Fxr1 (FMR1 autosomal homolog 1)
- Xrn1 (5'-3' exoribonuclease 1)
- Aff4 (AF4/FMR2 family, member 4)
- Slk (STE20-like kinase)
- Rbm5 (RNA binding motif protein 5)
- Abhd17c (abhydrolase domain containing 17C)
- Wdr91 (WD repeat domain 91)
- Plec (plectin)
- Pisd (phosphatidylserine decarboxylase)
- Celf1 (CUGBP, Elav-like family member 1)
- Pabpc1 (poly(A) binding protein, cytoplasmic 1)
- Ikbke (inhibitor of kappaB kinase epsilon)
- Bms1 (BMS1, ribosome biogenesis factor)

Targets supported by RNA-Seq (2):
Etfb Fam177a

Targets supported by qCLASH (3):
Sez6l Tmem38b Tsc22d2

microRNA: mmu-miR-574-3p
